regulation of pH
Aspergillus nidulans FGSC A4, Gene Ontology annotations

Any process involved in the maintenance of an internal equilibrium of hydrogen ions, thereby modulating the internal pH, within an organism or cell.

Identifier: GO:0006885
Synonyms: hydrogen ion homeostasis
Parent terms: is a monoatomic cation homeostasis; is a biological regulation
Child terms with annotated genes: regulation of intracellular pH (15)
Aspect: biological process
Evidence codes: IEA electronic annotation

Genes annotated directly (1):
- ANIA_02288 (bifunctional K:H/Na:H antiporter NHX1): involved in, IEA

Further genes annotated to more specific terms (14):
ANIA_00110, ANIA_00318, ANIA_01211, ANIA_03168, ANIA_03223, ANIA_04766, ANIA_04859, ANIA_05083, ANIA_05606, ANIA_06232, ANIA_06531, ANIA_07603, ANIA_10804, skpA
